GO term: NADH dehydrogenase activity
Species: Macaca mulatta
Database: Gene Ontology annotations
Description: Catalysis of the reaction: NADH + H+ + acceptor = NAD+ + reduced acceptor.
Identifier: GO:0003954
Parent terms: is a oxidoreductase activity, acting on NAD(P)H
Child terms with annotated genes: NADH dehydrogenase (ubiquinone) activity (26); NADH dehydrogenase (quinone) (non-electrogenic) activity (2)
Aspect: molecular function
Evidence codes: IBA biological aspect of ancestor; IEA electronic annotation; NAS non-traceable author statement

Genes annotated directly (5):
- ENOX1 (ecto-NOX disulfide-thiol exchanger 1): enables, IEA
- NDUFS3 (NADH:ubiquinone oxidoreductase core subunit S3): enables, IEA
- NDUFS7 (NADH:ubiquinone oxidoreductase core subunit S7): contributes to, IEA
- NDUFS8 (NADH:ubiquinone oxidoreductase core subunit S8): contributes to, IBA; IEA
- SELENOW (selenoprotein W): enables, NAS PMID:9873075

Genes annotated directly: contributes to, IBA (4):
- A0A5F7Z7D4
- ND1 (NADH dehydrogenase subunit 1)
- ND4 (NADH dehydrogenase subunit 4)
- NDUFV2 (NADH:ubiquinone oxidoreductase core subunit V2)

Further genes annotated to more specific terms (21):
NQO1, LOC721639, ND4L, NDUFV1, A0A5F8A9X5, ND5, NDUFA10, RTN4IP1, ND6, NDUFB7, A0A5F8AG34, NDUFS4, A0A5F7ZY77, A0A5F8A9R9, A0A5K1VQ37, ND3, NDUFS2, H9H4D5, A0A5F7ZMJ4, NDUFS1, ND2
